GO term: positive regulation of filopodium assembly
Species: Sus scrofa
Database: Gene Ontology annotations
Description: Any process that activates or increases the frequency, rate or extent of the assembly of a filopodium, a thin, stiff protrusion extended by the leading edge of a motile cell such as a crawling fibroblast or amoeba, or an axonal growth cone.
Identifier: GO:0051491
Synonyms: positive regulation of filopodia biosynthesis; positive regulation of filopodia formation; positive regulation of filopodium formation; up regulation of filopodium formation; up-regulation of filopodium formation; upregulation of filopodium formation
Parent terms: is a regulation of filopodium assembly; is a positive regulation of plasma membrane bounded cell projection assembly
Regulates: positively regulates filopodium assembly
Aspect: biological process
Evidence codes: IBA biological aspect of ancestor; IEA electronic annotation; ISS sequence or structural similarity

Genes annotated directly (6):
- NRP1 (neuropilin 1): involved in, IBA; IEA
- MYO3B (myosin IIIB): involved in, IBA
- CDC42 (cell division cycle 42): involved in, IEA; ISS
- PALM (paralemmin): involved in, IBA
- DOCK11 (dedicator of cytokinesis 11): involved in, IBA; IEA
- MIEN1 (migration and invasion enhancer 1): involved in, IBA; IEA

Genes annotated directly: involved in, IEA (4):
- ARAP1 (ArfGAP with RhoGAP domain, ankyrin repeat and PH domain 1)
- RALA (RAS like proto-oncogene A)
- NEURL1 (neuralized E3 ubiquitin protein ligase 1)
- PIK3R1 (phosphoinositide-3-kinase regulatory subunit 1)
